Organism: Homo sapiens
Source: Harmonizome dataset GO Biological Process Annotations 2023
Set type: biological process
Association: gene-biological process associations from curated gene annotations
Measurement: association by literature curation

Genes (16):
CD34, IGHA1, IGHA2, IGKV3-20, ITGA3, JCHAIN, KIRREL1, MCAM, MYO1E, NPHS2, PPP3CA, SULF1, SULF2, TBC1D8B, TMEM63C, XPNPEP3

Gene list: renal filtration
A renal system process in which fluid circulating through the body is filtered through a barrier system. (Gene Ontology, GO_0097205)
Link: http://amigo.geneontology.org/amigo/term/GO_0097205
